18231641-W2GeneList
Homo sapiens, Harmonizome dataset GeneSigDB Published Gene Signatures

Study: PMID:18231641
Link: http://genesigdb.org/genesigdb/signaturedetail.jsp?signatureId=18231641-W2GeneList
Set type: PubMedID
Association: gene-PubMedID associations by PubMedID of publication reporting gene signature
Measurement: association by data aggregation

Genes (66):
- EXOSC5 (exosome component 5)
- MKI67 (marker of proliferation Ki-67)
- TMPRSS3 (transmembrane serine protease 3)
- CENPA (centromere protein A)
- PUS7 (pseudouridine synthase 7)
- RPS6KA5 (ribosomal protein S6 kinase A5)
- HEMK1 (HemK methyltransferase 1, mitochondrial release factors N(5)-glutamine)
- MICAL2 (microtubule associated monooxygenase, calponin and LIM domain containing 2)
- SHMT2 (serine hydroxymethyltransferase 2)
- FICD (FIC domain protein adenylyltransferase)
- BUB1B (BUB1 mitotic checkpoint serine/threonine kinase B)
- PFKFB3 (6-phosphofructo-2-kinase/fructose-2,6-biphosphatase 3)
- MTF1 (metal regulatory transcription factor 1)
- MIR24-1 (microRNA 24-1)
- FANCG (FA complementation group G)
- MYBL2 (MYB proto-oncogene like 2)
- BIRC5 (baculoviral IAP repeat containing 5)
- KLF4 (KLF transcription factor 4)
- ELOVL2 (ELOVL fatty acid elongase 2)
- MYBL1 (MYB proto-oncogene like 1)
- ESPL1 (extra spindle pole bodies like 1, separase)
- NEIL3 (nei like DNA glycosylase 3)
- RRP12 (ribosomal RNA processing 12 homolog)
- CDCA3 (cell division cycle associated 3)
- CDCA8 (cell division cycle associated 8)
- MRPL24 (mitochondrial ribosomal protein L24)
- SGK3 (serum/glucocorticoid regulated kinase family member 3)
- PRC1 (protein regulator of cytokinesis 1)
- EIF3B (eukaryotic translation initiation factor 3 subunit B)
- TLE3 (TLE family member 3, transcriptional corepressor)
- NCAPG (non-SMC condensin I complex subunit G)
- POLA2 (DNA polymerase alpha 2, accessory subunit)
- NCAPH (non-SMC condensin I complex subunit H)
- KIF14 (kinesin family member 14)
- NXF1 (nuclear RNA export factor 1)
- IFT140 (intraflagellar transport 140)
- SLC39A4 (solute carrier family 39 member 4)
- HJURP (Holliday junction recognition protein)
- SLC19A1 (solute carrier family 19 member 1)
- DDX39A (DExD-box helicase 39A)
- PYCR1 (pyrroline-5-carboxylate reductase 1)
- MAGED4 (MAGE family member D4)
- ADD1 (adducin 1)
- HLA-DRB1 (major histocompatibility complex, class II, DR beta 1)
- WDR77 (WD repeat domain 77)
- RRM2 (ribonucleotide reductase regulatory subunit M2)
- PTGER3 (prostaglandin E receptor 3)
- CDK5RAP2 (CDK5 regulatory subunit associated protein 2)
- ADCY9 (adenylate cyclase 9)
- KIF2C (kinesin family member 2C)
- AURKA (aurora kinase A)
- URB2 (URB2 ribosome biogenesis homolog)
- ITPR1 (inositol 1,4,5-trisphosphate receptor type 1)
- UBE2C (ubiquitin conjugating enzyme E2 C)
- ISCA1 (iron-sulfur cluster assembly 1)
- CD44 (CD44 molecule (IN blood group))
- HSPH1 (heat shock protein family H (Hsp110) member 1)
- KEAP1 (kelch like ECH associated protein 1)
- MCM2 (minichromosome maintenance complex component 2)
- PFDN2 (prefoldin subunit 2)
- TADA3 (transcriptional adaptor 3)
- SPAG5 (sperm associated antigen 5)
- LITAF (lipopolysaccharide induced TNF factor)
- CDC20 (cell division cycle 20)
- CDK2 (cyclin dependent kinase 2)
- PGR (progesterone receptor)
